Organism: Homo sapiens
Source: Harmonizome dataset Klijn et al., Nat. Biotechnol., 2015 Cell Line Gene Expression Profiles
Set type: cell line
Association: gene-cell line associations by differential expression of gene across cell lines
Measurement: gene expression by RNA-seq

High expression (1643):
TBKBP1, MEIS1, GARNL3, DQX1, PCGF1, ADAM1A, TAS2R19, RASL11B, ARF2P, WASF1, CRHR1, LBX2, LOC100507557, CPSF6, ETAA1, HDAC5, SRSF1, NDRG4, LINC01963, LINC02210, FAM171A2, ACVR2B, FUBP1, GPATCH8, CBX2,
SHPRH, TAS2R68P, APBA1, ZNF445, ANTXR1, TSC22D2, ZNF268, LOC338667, ZSCAN29, MTCL3, LOC90784, ZYG11B, AMH, ZNF10, CEP68, ZKSCAN2, ZNF8, DCHS1, ZSCAN2, TMOD2, UBE2O, MAGI3, FOXK2, DCAF7, KANSL1,
NBAS, MBTD1, CHRNA3, SYTL4, SMAD9, TSPYL4, MTNAP1, ZFTA, STXBP4, ZNF514, KIF21A, COA7, INSRR, BSN, FNDC5, LUC7L3, MMD, LRRC37A2, GRIN1, GABPB1-IT1, ZNF286B, GJC1, BCLAF1, MSI1, UNK,
NR2C2, ZNF37BP, GABPB1-AS1, ZNF785, LUC7L, KLHL23, LOC729088, CDON, HCG18, ZBTB12, FAXC, LOC284600, ZNF253, CBX1, ZNF605, PHOSPHO2-KLHL23, DHX40, ATAT1, CEP95, NNAT, SCARNA27, SLC29A4, PTAR1, RBMXL1, CEP170,
ZNF571-AS1, ZNF594, CDC7, IKZF4, BRCA1, PIANP, ZNF320, DHX8, LOC646903, CYB5R5, LHX4-AS1, MIR1279, ERCC6L2, ZNF84, MTMR4, ARL10, CSNK1G3, UBTF, ZNF616, DDX1, MIR4712, RBFOX3, TICRR, SNAI1, CEP120,
EHMT2, TMEM169, TTBK2, NRIP2, MTX3, VEZF1, GRK3, RRP15, MTR, SSBP3, RSBN1, BPTF, MPP2, FOXO3B, CCDC136, ZNF286A, ZNF783, AARSD1, KCNRG, RAD54L2, HDAC2, UNC5B, CDK3, RALGDS, BRIP1,
ZNF551, CEP44, CHRNA5, EML5, PHOX2A, ARHGEF25, PIK3C3, HNRNPA1, TUT4, ZNF326, TMEFF1, CENPV, MDM4, ZNF621, LOC100130428, FBXO24, MEX3A, TMEM151B, CENPF, KLHL25, ZBTB39, ZKSCAN8, FBXW8, ZNF141, IL11RA,
TMEM181, NISCH, BICD1, MIR5047, MSH4, PBRM1, ZNF417, BRAP, ZBTB18, IPO9, VANGL2, ZNF833P, HNRNPU, WDR82, LOC283788, ZNF195, GINS3, ZSCAN9, SETMAR, ZNF519, ZDHHC17, EP400, MCC, TBCD, MSANTD3-TMEFF1,
ZNF610, FAM117B, ZNF618, SPAG9, QRICH2, XPO5, LOC731605, LYG2, HNRNPA3, CRACD, CHD3, ZNF510, MATR3, NREP, IGF2BP1, ZNF132, SATB1, PTCH1, HEXD, SERBP1, HECTD2, TULP4, TRMT13, RFX7, H3-3B,
LINC00641, SMARCC1, ZNF814, VN1R1, CYP2D6, MIR4321, DDX55, PRR3, MSI2, TSPAN18, SYNGAP1, PELI2, KIF18B, ZNF248, ZNF37A, ZFHX2, GREB1L, TET3, GNRHR2, TEN1-CDK3, KIAA1958, TOMM20, ZNF140, MDN1, MED13,
STX2, HEMK2, COIL, STX1B, TRAF3IP2-AS1, ZNF559-ZNF177, PRPF38B, MLLT11, SPTBN2, CERK, HSDL2-AS1, EFTUD2, JPH4, DOK4, ZNF738, KBTBD6, ARPP19, DNAJC18, MPHOSPH9, ZNF221, PRPF38A, SCN8A, CDK5RAP3, STRADA, ZNF559,
PDE2A, KPNA5, MIR4737, ANGEL2, AKAP11, XRCC2, MFAP4, TP53BP1, ALKBH2, MEX3B, RSPRY1, B4GALNT4, ZBED6, SOX12, KLF7, RNF157-AS1, HNRNPA0, KCTD12, ZNF532, ASB16-AS1, ZNF397, NFYA, GNB3, OBSCN, CLASP2,
ZNF197, HEATR6, ZNF780B, FLRT1, RANBP17, SHF, APC2, LOC100130219, INTS2, NME1, STARD4-AS1, TFAP4, TRIM13, CAVIN4, NEK1, MEIS3, ZNF300, PTBP2, ZNF462, ZRANB2, LOC100128288, GPC2, VASH2, KIF26B, RPL27,
DYNLT1, HNRNPA1P10, SNORD84, MIR3064, ZNF644, NCS1, TAS2R5, ZNF638, ATXN7L3B, ZNF177, SYNCRIP, TTC28, MCRIP1, LHX4, RCOR2, FLJ38717, DDX5, TFCP2, NGRN, CCDC88A, RBSN, CLDN20, GSTA4, SAMD14, RBFOX2,
ZEB1, ZSWIM6, GPR19, SMG8, CBX5, ZNF260, RNF157, LOC100379224, ARMCX5-GPRASP2, SRSF2, LOC100507346, FKBP7, ICE2, USP46, ZNF578, POLG2, GPRASP2, DDX42, LOC100506276, USP49, GPRASP3, LOC389765, MAPKAPK5, ANKRD40, CZIB,
CEP290, KIF7, PRRC2B, PLEKHM3, RBM15B, ATXN7L3, LDAH, LOC284009, DCAKD, ZNF124, RCN2, KDM6B, ZNF234, NMT1, ZNF512, PPM1D, DNMT3A, LDB1, ZSCAN12, ZNF154, ARID1B, ZNF333, SAMD11, ENGASE, ADCY10P1,
GNAO1, KIAA1586, TNPO1, TSSK2, URB2, ANK2, ANAPC7, JRK, CDKL3, CELF3, HROB, MIR3934, ZFP14, DMXL2, ZNF669, ZNF852, TIA1, ZNF500, RBM12B, C6orf163, BRD1, IGSF3, AGPAT4, KNTC1, SRRM5,
NHLH1, MAPK7, DTX3, ZNF573, PPRC1, RBMX, SKP2, CASP8AP2, LATS1, TCF4, SMIM8, GPRASP1, LRRC37A4P, TBC1D32, DCTN4, HSF2, NARF, MKS1, TLCD3B, IREB2, KIF28P, RABEPK, PANK3, PHF14, DDX20,
ADAMTS7, ADAMTS13, PRSS12, GDPD1, KREMEN1, ZNF112, TLK2, ASB16, MIR4749, ATP1A3, KCNIP4, TIAM1, PDZD4, METTL2A, ZNF670, SMAD5, FBXO8, ZNF629, HK2, CEP162, SNORD80, GNMT, DPY19L3, SLC25A25-AS1, ATOH8,
NBEA, KIAA1614, CDK6, SPOP, INKA2, RBM4B, NOL11, ANKRD13B, GEN1, APPBP2, SINHCAF, ZFYVE9, CHML, ZXDC, MATCAP1, RYR3, BEND3P3, TNRC6C, MIR186, SETD5, SKA2, SLC4A8, LOC390806, PFAS, HDGFL3,
TIMELESS, CCNT2, EPM2AIP1, ELMOD2, USP45, PKD1P1, IRAK1BP1, RPAP1, HPCA, SNAPC3, FAM171A1, GRIN3A, LIG3, E2F3, PXYLP1, MRPS25, ATXN7L2, TTC8, HMBOX1, LARP1, NAALAD2, PRPH, PLPPR3, PCDHB9, MAPK8,
NINL, RNF20, AARS2, TEPSIN, PRMT6, SNHG16, HELZ, ALYREF, ZNF609, BOLA3-DT, METTL13, ZNF33B, EVL, WIZ, TUBGCP4, DNAJC9-AS1, MAPDA, MARCKS, PCDHB14, LOC100506551, RBM8A, NME1-NME2, ZBED4, AASDHPPT, FBXO10,
LOC652276, NAA16, TAF1A, MTF2, CAMSAP1, GUF1, UCKL1-AS1, SCHIP1, TUBE1, AGTPBP1, HERC1, NSL1, HERC2P9, TMEM237, ARID2, PTOV1, CREBBP, WDCP, DCUN1D2, KLRA1P, PLD6, MIR4746, ALX3, SCARNA13, SART3,
ZNF678, MACROH2A2, ZNF292, NT5DC2, CCNT1, PNISR, CCDC142, ZCCHC3, ZBTB5, ASTN2, EXTL2, RAB4A, LYSMD4, SRSF11, ZNF566, EID1, ZNF428, ZNF529, GAREM2, CREB1, ZNF134, SMARCA4, ZMIZ1, ZNF224, NFIB,
ZNF714, GPRIN1, VWCE, NUP85, NUMBL, ALG10B, CCDC77, LOC100506127, MIR641, TTF2, CDK19, IQCJ-SCHIP1, CDC40, ZNF426, KLHL13, NAA25, LCMT2, POU6F1, MGC27345, TTN-AS1, C4orf46, PATZ1, TIAM2, PSD, TSTD2,
TRIM33, SMARCD1, KIF27, CRYBG3, ING5, DYRK2, KAT7, ZNF695, PNMA2, RIMS3, KIAA1549, MIR9-3HG, GAL3ST3, SLIT1, ADAM22, FLVCR1, ZNF419, INTS7, LAG3, PCDHB10, CCNJ, CLK2, CDC42EP4, MAST1, WDR27,
CEP85L, UTP14C, ASS1, DCAF16, WDR77, SLC26A10P, TBP, PRRT2, CPSF4L, TIGD7, GPR62, CHD9, ARL16, RBM14-RBM4, ACVR1B, TUG1, HACD3, LOC100129917, ZNF555, NYNRIN, TCF12, PAQR3, REC8, ATP6V1G2-DDX39B, TP53BP2,
AKT3, SERPINE3, GRK4, LRRC40, SP2, PCGF3, GATA2, MORC2, DET1, FOXN3, RPL38, SPINDOC, HNRNPDL, SETDB1, PRR14L, ZNF850, C1QL1, SCAF11, CELSR3, ZNF121, DTL, POLR1A, ZNF772, CCAR1, ADAMTS4,
PLCG1, STARD9, RBM4, DPF1, MAP1B, TRIM46, SIKE1, TMEM132A, CYP2D7, PGAP1, UTP20, MARK4, PARP6, BAZ1A, USP33, C15orf62, SENP6, ALMS1P1, CLPB, FAM161A, NUP133, CSNK1E, SLC13A4, UTP25, INTU,
POLI, CEP152, ZNF507, KMT2D, CPT1C, LOC100294341, FBXO21, IBA57, TTN, BRSK2, ZNF562, GPATCH2L, ARL17A, TTC3P1, KIF5A, TRIM65, C3orf62, UNC79, TNRC6A, ZNF493, ACRV1, GSK3B, LRP6, SLC71A1, SNORD69,
EIF4ENIF1, TMEM94, KLHL42, ADGRA3, DIDO1, KCNH4, PHF21A, ZNF749, HNRNPH1, BRD3, CD27-AS1, HERC2, POGZ, YEATS2, BTF3L4, BLM, FAM227A, RUNDC3A, MYCBP2, MSANTD4, EXO1, MNT, SCAMP5, PXMP2, ADNP,
RASL10B, SLC16A1, SKIDA1, MAT2A, SEMA6C, ZNF250, DCP1A, LCOR, ZFP90, SNHG20, MAPK8IP2, IGDCC4, NSF, FLAD1, EDC3, C1orf52, EXOC7, STRIP1, CPAP, TRMT61B, SMAD4, ZNF596, ZNF620, GATA3, MGC16275,
APBB3, MIR4743, ZGRF1, POGLUT1, PASK, DDX39B, CCDC43, KIF15, TET1, MAML3, USP36, TLCD5, B3GALNT2, ZNF142, PTPN13, ZNF33A, ADAM11, ZNF302, ARVCF, NUDT3, RO60, ULK1, TMPO, SLC16A1-AS1, PAPOLG,
POPDC2, NUDT16, ZNF271P, ASIC3, ATP6V1G2, PSMC3IP, DHX9, MED12, LOC100507217, GPSM1, BCL7A, ACVR2B-AS1, ZIC2, KHDC4, LOC100093631, GDAP1, ZFHX3, RC3H1, PGS1, LOC100129550, CDH24, CAND1, SPDYE1, CNTLN, RTCA-AS1,
CACHD1, SULF2, ANP32A, LOC100507373, ZNF74, SEPTIN3, C2CD5, CDKN1B, EIF2B1, ZNF337, RPTOR, SMARCAD1, SNORD19, ZNF708, IP6K2, ZNF646, FBXO5, CDAN1, ACLY, PPM1E, YLPM1, TMEM145, SNRNP200, KIDINS220, CD101,
AUTS2, LY6G5B, DCP1B, COX20, DDX51, FAM184A, C22orf39, CBX8, SUMO2, H1-10-AS1, APBB1, CTIF, THAP2, CEP131, LINC01089, TMCC1-DT, MTMR9, NARF-IT1, ZNF704, LOC100130950, SRRM3, ZNF670-ZNF695, SUV39H2, ARL5B, TNPO2,
DBF4B, ATP6V0A2, GUSBP4, CELF5, DIXDC1, PSMA3-AS1, ALMS1, LRRC39, DGKE, DRC2, AFMID, ZNF431, C5orf24, NKAIN1, CHRNB2, TNKS, CCDC39, ZSCAN30, PRRC2A, GTF2I, PLEKHO1, NUP43, LINC00674, WDR33, LOC220729,
PTPRS, TRIM17, FAM120B, ZNF771, PHF10, ZNF384, ALG11, CAND2, ZNF548, ZNF160, STMP1, NUP107, MARF1, MVB12B, POLR3D, RAP1GAP2, HINFP, ERCC4, SOCS4, SLC39A10, SAP30, ITGA1, ZBTB24, ZC3H11A, KDM5A,
CRY1, ATP8A1, NUP153, KDM3B, RAB40B, DAXX, ZNF527, SCIMP, POLE, BRD2, LRCH1, ZNF776, YTHDC2, ZNF780A, LOC100507564, HSF4, FAM43A, MIR17HG, DPYSL2, GSTM2, CCP110, MGC15705, SBK1, CSRNP2, NR2C1,
GGA3, LOC439994, DCAF1, MORN4, CTDSPL2, HCFC1, HNRNPH3, ZNF213-AS1, THSD1P1, RPL23AP53, ZBTB37, FGD4, FNBP1L, N4BP2, RGS5, LINC01000, ACP1, UBXN7, KRABD2, LBX2-AS1, CFAP126, ABCA5, TRNT1, ZNF506, TMEM121B,
SETD4, NFYB, SRSF7, ATRX, LANCL1, XXYLT1, ZNF69, ATP7A, FLJ44635, UNG, EWSR1, RBM14, KBTBD7, ANO6, ITPKB, PDCD7, PAXBP1, CHD6, CELF6, ANKDD1A, TTC3, RNF144A, NACAD, ZNF497, PCOLCE-AS1,
COG1, PCOLCE, ZKSCAN1, ZNF26, FASN, SNORD47, PRPF3, MICAL1, PHIP, U2SURP, TEN1, SCARNA12, FAM219B, MMS22L, SNORD98, FZD3, NCR3LG1, TMEM88, EIF4E3, USPL1, SAP30BP, MYEF2, H1-10, PDCL, DLL3,
SAXO6, ZNF93, AANAT, NLGN3, WDR48, ADGRL1, SMC3, ZNF516, JARID2, CLASP1, AMZ2P1, LOC100506548, TOP3A, CD27, MIR4793, TWNK, MTERF2, TOP3B, ETNK1, CIRBP, FRS3, RARS2, MAD2L1, WNT3, ZACN,
KCTD2, RETREG3, RPLP0, MORC2-AS1, RAB3GAP2, NBR2, PCBP4, PODXL2, GSTM1, THAP9-AS1, LOC100507071, PUM2, ZNF496, DPH5, TMOD1, CSDE1, OSBPL8, SNORA29, TRIM37, CREBZF, ENTPD1, GNRHR, LOC100294145, SMYD4, LOC645513,
PGF, CAMKK2, SPHAR, TSPAN3, PRP4K, TRIM45, WDR6, ZFP30, NCKAP5L, LINC00667, TRMT1, YJEFN3, ZNF24, ULK2, CCDC40, UBN2, DHX57, COQ10A, LRP5L, ZNF169, CROCCP3, UBQLN2, FBXL19-AS1, UTP18, SUFU,
CARHSP1, DRD4, YPEL1, AKIRIN2, GRIP1, RHOU, GOSR2, GREB1, COLEC11, CBS, CSNK1D, EZH1, LOC100128361, SLC25A53, VWA5B2, MFAP3, GPR75, PTK7, NCOR2, TMEM81, CDC5L, CCDC138, BORCS7-ASMT, CC2D2B, EYS,
ZNF420, RSKR, FABP5, GPR161, PCMTD2, CLIP3, EMC3-AS1, MAPK8IP3, ZNF740, SNORA26, RFX3, ZNF35, FLJ37201, RNF111, BRSK1, GNG4, ZNF483, RTL6, KIF3C, SNORA20, ZNF280D, HIC2, ZNRF3, LINS1, SMARCA5,
RHBDL3, SNORA71C, SS18L1, LRRC74BNL, IFT172, ZNF585A, DDX11, KAT6B, SNORD79, TMEM170B, BCOR, NPR2, SNORD1A, ZNF281, USP30, FNDC8, EMILIN1, BEND3, FAM131B, ITFG2, ATN1, ZBED3-AS1, TGIF2, ICA1, TMPO-AS1,
JPT1, LOC100508329, RIOX2, SYT2, FSD1L, SNORD62B, GPR162, MAGEF1, CSTF2T, LOC100287290, RPL4, NODAL, BCL9, ATL1, TPR, DACT3, KMT5C, MLLT10, ZNF627, RPS6KB1, NAP1L1, ADGRA2, ZNF189, RRP1B, H3P6,
PDXP, FYN, NUCKS1, KCNN1, MYSM1, DENND6A, ZRANB2-AS1, IRGQ, QSER1, SMIM13, LOC100130357, LRRC8B, NKTR, TECTA, ZBED5, SRSF6, DNAAF10, LRP3, ZBTB9, SCAF8, DGKH, MTERF4, FAM193B, LOC401127, LDHAL6A,
MTA1, CASD1, KPNB1, CYP20A1, SCARNA22, THAP9, ADCY5, UNC13A, NRXN2, DHX33, CHTOP, CARMIL3, SARM1, PTPRN, PIF1, ZNF91, ZNF764, SMARCA5-AS1, ZNF136, RNF44, PKNOX1, MIR3176, CDK4, SAFB, HIGD1B,
SFT2D3, LDHB, RNF122, SPTBN4, H19, VASH1, UBTD2, DIS3L2, RANBP6, ZNF75A, GCSHP3, LINC00294, GNPAT, CA11, CLHC1, TARS3, PANK1, SPAST, SYN1, WDR47, GRIK5, CHAMP1, POGK, ZNF713, DBN1,
ANP32A-IT1, HECTD4, SACM1L, PRR11, RSAD1, PREP, AEN, FAN1, ZNF587B, ONECUT2, PHOSPHO2, SIAH1, QTRT1, HAUS6, COQ8A, REP15, BOD1, CEP83, TIGD1, AFAP1, TRMT10B, MPIG6B, SMAD6, PAIP2, ZKSCAN3,
SACS, RBM12, SNORD19B, POLR1HASP, MIR4315-2, PSME3, CBARP, KIAA1143, KNOP1, SNX27, FAM234B, CLCC1, KAT6A, TRAF5, CHD7, RGS11, SOCS7, HIPK1, LOC100507577, CBFA2T2, SMAD5-AS1, POU2F1, CPLX1, GLCCI1, OGFOD3,
SYP, EMILIN3, PRRT1, RBM10, AS3MT, FAAP100, BCAT1, PUS7, DHX30, ATF7IP, GOLIM4, CDC25A, SRRM2, TSSK4, ELP2, CELSR2, MAP4K4, NEURL4, ABI2, MDK, AP2A2, DDX17, TAF7, UBAP1L, CITED1,
NPIPA1, RSRC2, ACRBP, CHN1, DANCR, SUSD5, ZNF235, H3-3A, FAM229B, POLR3A, SDHAP3, TBCC, CCDC14, STAC2, DDR2, UBFD1, MSANTD2, SUGP2, LMO4, FANCC, PI4KA, RUFY3, ZNF45, ZNF774, ZSCAN26,
LIMD2, NANOS1, LOC100505951, CASC3, HMG20A, N4BP2L2-IT2, ST7L, LOC150776, UBR1, KCNAB3, ZC3H8, ZMYM2, MAP2K6, XYLB, KCNH2, MIR3198-2, SF3A2, CDC27, DDX12P, ZNF280C, ZNF81, BOD1L1, LOC100506124, SCML2, STAR,
E2F1, ZBED3, VESTAR, NT5DC3, SYT11, HAUS3, BLOC1S6, GTPBP1, MTURN, DIPK1A, PRPF8, EPC2, LOC389906, MECP2, UCK2, C1orf220, TMEM33, UBE3A, PWWP2A, RIC8B, ARNT2, XPO1, IFT80, AGER, PRKX,
SIRT1, SMPD3, KCTD6, CNIH2, RANBP2, ZNF876P, KPNA2, PGBD1, TRIM24, ABCF1, CREB3L4, PPP1R9B, GIPR, ZNF689, SCAND2P, SNORD81, POGLUT2, MAP1A, PPP1R10, FBXO30, ZNF117, MSS51, BLMH, USP11, SCD5,
DOT1L, AURKAP1, CCNI, GOPC, CPT1B, ACIN1, TTLL11, RBPJ, SNRNP35, SMA4, FKBP5, CCER2, NLGN2, ZNF607, ZNF227, PHF2, BCKDHB, WDR19, TCAF1, LRIG2, ITPR1, RNASEH2B, TADA1, POLDIP3, TASOR2,
PCLAF, CDK5R1, PIAS1, NRDE2, SMARCC2, MAN2C1, IPO5P1, RAVER2, RNF34, GMNN, DDN, PCNX2, GTF3C3, UBE2T, LOC440300, CNTNAP1, DZIP3, MZF1, IFIT5, MRPS14, PMS1, MRPL27, DCLRE1B, SCAP, LOC100129361,
RCBTB1, AP4B1, ASPSCR1, MRPL42, RLIM, ARL6IP6, TRMT5, TMEM97, METTL16, EFNA2, LINC00342, LDLRAD3, TAS2R20, TAF11, ILF3, ZNF571, THUMPD2, HACE1, MAU2, GGT7, AMER1, USP22, JAM3, GPS1, TMEM198,
PCBP2, GKAP1, PLCD4, USP42, ZNF22, TUBB2B, GTF3C2, DNAJC14, TET2, ZNF709, PRRC2C, ZNF853, HCN3, NPR1, ZGLP1, PSPC1, FTCD, RAD51-AS1, DNAJC12, TP53RK, EBPL, PSTPIP1, SLC24A5, RNPC3, CACNB2,
LOC642423, IVNS1ABP, CUL9, POP1, CACNA2D2, DMTF1, SEPT5-GP1BB, MIAT, TCEANC2, UMPS, NEMP1, SLC7A5P2, TCERG1, SECISBP2, LOC286367, ANKLE2, A1BG-AS1, ZNF32, ZBTB26, TBC1D24, PARP16, NCOA5, NUDT21, C17orf75, LYRM2,
MIR1254-1, FADS1, GUSBP11, USP21, LOC730101, ILF2, RBFA, FNBP4, NUMA1, LOC285819, DUOX1, TTYH2, PAXBP1-AS1, BTBD7, ING4, MLX, HSD17B1, WNK2, RBBP5, EXOC3L1, CAMSAP2, ZNF225, FAM193A, TP53I11, ZNF585B,
FAM120A2P, NSD3, MAP2, SERINC1, REV1, AAAS, PACC1, DNAJC6, EFNA5, LINC01521, PTMS, NUP62, ZC3H14, TGFBR1, C17orf100, CTCF, PNN, AASDH

Gene set: IMR-32
Human neuroblastoma, established from an abdominal mass (diagnosed as neuroblastoma) of a 1-year-old caucasian boy in 1967. (BRENDA Tissue and Enzyme Source Ontology, BTO_0000934)
